dopamine metabolic process
Homo sapiens, Harmonizome dataset GO Biological Process Annotations 2023

The chemical reactions and pathways involving dopamine, a catecholamine neurotransmitter and a metabolic precursor of noradrenaline and adrenaline. (Gene Ontology, GO_0042417)

Link: http://amigo.geneontology.org/amigo/term/GO_0042417
Set type: biological process
Association: gene-biological process associations from curated gene annotations
Measurement: association by literature curation

Genes (20):
MAOB, MAOA, LRTOMT, SNCA, TGFB2, MOXD1, ATP7A, COMT, DRD3, PRKN, DRD2, DRD4, SNCAIP, AOC1, GCH1, TH, MOXD2P, SULT1A3, DRD1, DBH
